Gene set: O-methyltransferase activity (GO:0008171)
Species: Caenorhabditis elegans
Database: WormEnrichr library Coexpression Predicted GO Molecular Function 2018
Set type: genes predicted for the term from their co-expression with genes already linked to it

Genes (64):
- zyg-9 (Zygote defective protein 9)
- met-2 (Histone-lysine N-methyltransferase met-2)
- dcr-1 (Death-promoting deoxyribonuclease)
- apc-1 (Anaphase-promoting complex subunit 1)
- klp-19 (Kinesin-like protein klp-19)
- trr-1 (Transcription-associated protein 1)
- npp-14 (Nuclear pore complex protein 14)
- polq-1 (DNA polymerase theta)
- smgl-2 (ATP-dependent RNA helicase DHX34)
- taf-1 (Bromo domain-containing protein;Transcription initiation factor TFIID subunit 1)
- mog-1 (putative pre-mRNA-splicing factor ATP-dependent RNA helicase mog-1)
- exo-1 (Exonuclease 1)
- dog-1 (Helicase ATP-binding domain-containing protein)
- ythc-2 (putative ATP-dependent RNA helicase spindle-E)
- icp-1 (Inner centromere protein ARK-binding domain-containing protein)
- cyk-4 (Rac GTPase-activating protein 1)
- ctr-9 (RNA polymerase-associated protein CTR9)
- nmy-2 (Myosin-11)
- cku-70 (Ku domain-containing protein)
- pole-1 (DNA polymerase epsilon catalytic subunit)
- xpc-1 (XPC (Xeroderma Pigmentosum group C) DNA repair gene homolog)
- mtr-4 (mRNA transport homolog 4)
- pold-1 (DNA polymerase delta catalytic subunit)
- scc-3 (Cohesin subunit scc-3)
- pig-1 (Maternal embryonic leucine zipper kinase)
- apc-17 (Anaphase-promoting complex subunit 1)
- nfx-1 (Transcriptional repressor NF-X1 homolog)
- mre-11 (Double-strand break repair protein mre-11)
- sftb-1 (Splicing factor 3B subunit 1 domain-containing protein)
- rad-50 (DNA repair protein rad-50;Zinc-hook domain-containing protein)
- glp-1 (glp-1/Notch intracellular domain)
- npp-10 (Nuclear pore complex protein Nup98)
- mut-7 (Exonuclease mut-7)
- lex-1 (Tat-binding homolog 7)
- mes-4 (Histone-lysine N-methyltransferase mes-4)
- rtel-1 (Regulator of telomere elongation helicase 1 homolog)
- scc-1 (Sister chromatid cohesion protein 1)
- athp-2 (Bromodomain adjacent to zinc finger domain protein 1A)
- cec-10 (Chromo domain-containing protein)
- unc-59 (Septin)
- ani-1 (Anillin-like protein 1)
- thoc-2 (THO complex subunit 2)
- F40F8.11 (NADAR domain-containing protein)
- sin-3 (Paired amphipathic helix protein sin-3)
- dna-2 (DNA replication ATP-dependent helicase/nuclease DNA2)
- eri-1 (3'-5' exonuclease eri-1)
- fcd-2 (FANCD2)
- kin-18 (Serine/threonine-protein kinase SULU)
- msh-5 (MutS protein homolog 5)
- jmjd-1.2 (JmjC domain-containing protein;Lysine-specific demethylase 7 homolog)
- ZK632.2 (uncharacterized protein)
- xpf-1 (DNA repair endonuclease XPF)
- F56D2.2 (RBR-type E3 ubiquitin transferase)
- tim-1 (Protein timeless homolog)
- pash-1 (DRBM domain-containing protein)
- hira-1 (Protein HIRA;Protein HIRA-like C-terminal domain-containing protein)
- msh-6 (DNA mismatch repair protein)
- let-418 (Protein let-418)
- gpch-1 (G patch domain-containing protein 1 homolog)
- him-1 (Structural maintenance of chromosomes protein 1)
- rcor-1 (REST corepressor rcor-1)
- mog-7 (GCF C-terminal domain-containing protein)
- lin-35 (Retinoblastoma-like protein homolog lin-35)
- plk-1 (Serine/threonine-protein kinase plk-1)
